# MP_ABNORMAL_INHIBITORY_POSTSYNAPTIC_CURRENT_AMPLITUDE

Organism: Mus musculus
Source: MSigDB 2026.2.Mm, Mammalian Phenotype Ontology

anomaly in the size (height or maximum displacement) or shape of the evoked inhibitory postsynaptic current wave

Members (11):
- Ajap1 (adherens junction associated protein 1)
- Baiap3 (BAI1-associated protein 3)
- Bdnf (brain derived neurotrophic factor)
- Cacna1a (calcium channel, voltage-dependent, P/Q type, alpha 1A subunit)
- Chrna4 (cholinergic receptor, nicotinic, alpha polypeptide 4)
- Clptm1 (cleft lip and palate associated transmembrane protein 1)
- Cspg5 (chondroitin sulfate proteoglycan 5)
- Dlx6os1 (distal-less homeobox 6, opposite strand 1)
- Dnm1 (dynamin 1)
- Eif4ebp2 (eukaryotic translation initiation factor 4E binding protein 2)
- Erc2 (ELKS/RAB6-interacting/CAST family member 2)

Exact source: MP:0031332
